Organism: Homo sapiens
Source: Gene Ontology annotations
Aspect: biological process
Evidence codes: IBA biological aspect of ancestor; IDA direct assay; IEA electronic annotation; IMP mutant phenotype; NAS non-traceable author statement

Genes annotated directly (6):
- CTBP1-DT (CTBP1 divergent transcript): involved in, IMP PMID:35849344
- HROB (homologous recombination factor with OB-fold): involved in, IEA
- RHNO1 (RAD9-HUS1-RAD1 interacting nuclear orphan 1): involved in, IMP PMID:21659603; IBA
- XRCC5: involved in, NAS PMID:9362500
- XRCC6: involved in, NAS PMID:9362500
- ZGRF1 (zinc finger GRF-type containing 1): involved in, IDA PMID:32640219; IMP PMID:32640219

Complexes and other annotated entities (1):
- Ku70:Ku80 complex: involved in, NAS PMID:9362500

Further genes annotated to more specific terms (120):
RMI2 KAT5 RPA2 INO80 SFPQ MCMDC2 FANCM MUS81 EPC1 HELLS MCM9 EID3 XRCC3 ZFYVE26 MCM8 PALB2 RAD51D RAD51C RAD54B ERCC5 MBTD1 MRE11 UBE2N BRCA2 UHRF1
RAD52 RAD21L1 MCM4 SLX1A RAD51B FANCB BRD9 FAN1 SPIDR SMC6 RECQL BRCA1 SWSAP1 DMC1 ASTE1 HUS1B GINS2 KDM4D MCM3 REV3L HELQ RECQL4 RPA4 POGZ NSMCE1
HUS1 RNF169 SLX4 NABP1 SLF1 NSMCE2 NABP2 FBH1 RAD21 RPA3 TOPBP1 TOP3A PSMD14 ANKLE1 AUNIP FEN1 CDC45 POLL RAD51AP1 NSMCE4A SMC5 MMS22L HTATSF1 INIP INTS3
PDS5B SWI5 MORF4L1 CDC7 RFWD3 RMI1 RECQL5 YY1 RAD50 BLM RNF138 MCM5 NSMCE3 WRN MCM2 SFR1 ZSWIM7 ZMYND8 CHD4 NIPBL SAMHD1 EXD2 WDR48 GINS4 RAD51
AP5S1 GEN1 MCM7 RPA1 SEM1 LIG3 NUCKS1 RBBP8 ERCC4 ATM XRCC2 SLF2 MCM6 RAD54L AP5Z1 PPP4C MEIOB POLN TONSL NBN

GO term: recombinational repair
A DNA repair process that involves the exchange, reciprocal or nonreciprocal, of genetic material between the broken DNA molecule and a homologous DNA region.
Identifier: GO:0000725
Parent terms: is a DNA repair; is a DNA recombination
Child terms with annotated genes: double-strand break repair via homologous recombination (120); recombinational interstrand cross-link repair (2); mitochondrial double-strand break repair via homologous recombination (1)
